# lens inner cortex

Organism: Mus musculus
Source: Alliance of Genome Resources curated wild-type expression
Aspect: anatomical structure

Genes expressed here (5):
- Aqp3 (aquaporin 3): (TS27, immunohistochemistry) PMID:38354944; (TS28, immunohistochemistry) PMID:38354944; 2 more
- Aqp5 (aquaporin 5): (TS28, immunohistochemistry) PMID:38354944
- Piezo2 (piezo-type mechanosensitive ion channel component 2): (TS28, immunohistochemistry) PMID:42628829
- Piezo1 (piezo-type mechanosensitive ion channel component 1): (TS28, immunohistochemistry) PMID:42628829
- Mip (major intrinsic protein of lens fiber): (TS28, immunohistochemistry) PMID:38354944

Identifier: EMAPA:38271
Parent terms: part of lens cortex
